Autosomal recessive inheritance (part 7 of 9)
Homo sapiens, Human Phenotype Ontology gene annotations

A mode of inheritance that is observed for traits related to a gene encoded on one of the autosomes (i.e., the human chromosomes 1-22) in which a trait manifests in individuals with two pathogenic alleles, either homozygotes (two copies of the same mutant allele) or compound heterozygotes (whereby each copy of a gene has a distinct mutant allele).

Identifier: HP:0000007
Synonyms: Autosomal recessive; biallelic_autosomal
Parent terms: is a Mendelian inheritance

Genes with this phenotype in their diseases, continued:
- AGBL5: retinitis pigmentosa 75 (OMIM:617023)
- PIGW: hyperphosphatasia with intellectual disability syndrome 5 (OMIM:616025)
- MC2R: glucocorticoid deficiency 1 (OMIM:202200)
- MYL1 (myosin light chain 1): congenital myopathy with reduced type 2 muscle fibers (OMIM:618414)
- IMPA1: intellectual developmental disorder, autosomal recessive 59 (OMIM:617323)
- FSD1L: Retinitis pigmentosa 109 (OMIM:621656)
- WDR72: amelogenesis imperfecta hypomaturation type 2A3 (OMIM:613211)
- SLC33A1: Huppke-Brendel syndrome (OMIM:614482)
- IFT140: retinitis pigmentosa 80 (OMIM:617781); short-rib thoracic dysplasia 9 with or without polydactyly (OMIM:266920); Cranioectodermal dysplasia 5 (OMIM:621180)
- TRIP4: congenital muscular dystrophy-respiratory failure-skin abnormalities-joint hyperlaxity syndrome (OMIM:617066); spinal muscular atrophy with congenital bone fractures 1 (OMIM:616866)
- PARN: dyskeratosis congenita, autosomal recessive 6 (OMIM:616353)
- GUSB (glucuronidase beta): mucopolysaccharidosis type 7 (OMIM:253220)
- CLIC5: autosomal recessive nonsyndromic hearing loss 103 (OMIM:616042)
- EXOC8: neurodevelopmental disorder with microcephaly, seizures, and brain atrophy (OMIM:619076)
- MYBPC1: lethal congenital contracture syndrome 4 (OMIM:614915)
- ABAT: GABA aminotransaminase deficiency (OMIM:613163)
- SLC16A1: ketoacidosis due to monocarboxylate transporter-1 deficiency (OMIM:616095)
- GGCX: vitamin K-dependent clotting factors, combined deficiency of, type 1 (OMIM:277450); body skin hyperlaxity due to vitamin K-dependent coagulation factor deficiency (OMIM:610842)
- USH1C: Usher syndrome type 1B (OMIM:276900); Usher syndrome type 1C (OMIM:276904); autosomal recessive nonsyndromic hearing loss 18A (OMIM:602092)
- MIR2861: (OMIM:613418)
- SOX18 (SRY-box transcription factor 18): hypotrichosis-lymphedema-telangiectasia syndrome (OMIM:607823)
- LIPA: lysosomal acid lipase deficiency (OMIM:278000); Wolman disease (OMIM:620151)
- MRTFA: immunodeficiency 66 (OMIM:618847)
- PIGU (phosphatidylinositol glycan anchor biosynthesis class U): glycosylphosphatidylinositol biosynthesis defect 21 (OMIM:618590)
- TGFB1 (transforming growth factor beta 1): inflammatory bowel disease, immunodeficiency, and encephalopathy (OMIM:618213); cystic fibrosis (OMIM:219700)
- STAR: congenital lipoid adrenal hyperplasia due to STAR deficency (OMIM:201710)
- SPATA16: spermatogenic failure 6 (OMIM:102530)
- ARL13B: Joubert syndrome 8 (OMIM:612291)
- CNGA3 (cyclic nucleotide gated channel subunit alpha 3): achromatopsia 2 (OMIM:216900)
- FAN1: karyomegalic interstitial nephritis (OMIM:614817)
- RPGRIP1: Leber congenital amaurosis 6 (OMIM:613826); cone-rod dystrophy 13 (OMIM:608194)
- THPO: congenital amegakaryocytic thrombocytopenia 2 (OMIM:620481)
- ZFHX3: idiopathic generalized epilepsy 20 (OMIM:621500)
- TDO2: familial hypertryptophanemia (OMIM:600627)
- INTU: short-rib thoracic dysplasia 20 with polydactyly (OMIM:617925); orofaciodigital syndrome 17 (OMIM:617926)
- COA7: spinocerebellar ataxia, autosomal recessive, with axonal neuropathy 3 (OMIM:618387)
- PAPPA2: Short stature, Dauber-Argente type (OMIM:619489)
- PSMB4: proteasome-associated autoinflammatory syndrome 3 (OMIM:617591)
- USH2A: Usher syndrome type 2A (OMIM:276901); retinitis pigmentosa 39 (OMIM:613809)
- TUB: retinal dystrophy and obesity (OMIM:616188)
- RPIA: ribose-5-P isomerase deficiency (OMIM:608611)
- PTH: hypoparathyroidism, familial isolated 1 (OMIM:146200)
- XRCC2: premature ovarian failure 17 (OMIM:619146); spermatogenic failure 50 (OMIM:619145); Fanconi anemia complementation group U (OMIM:617247)
- CFI: complement factor I deficiency (OMIM:610984)
- LZTR1: Noonan syndrome 2 (OMIM:605275)
- ABCA3: interstitial lung disease due to ABCA3 deficiency (OMIM:610921)
- LAMTOR2: primary immunodeficiency syndrome due to p14 deficiency (OMIM:610798)
- DNMBP: cataract 48 (OMIM:618415)
- NSMCE3: lung disease, immunodeficiency, and chromosome breakage syndrome; (OMIM:617241)
- GP9: Bernard-Soulier syndrome (OMIM:231200)
- PCDH12 (protocadherin 12): diencephalic-mesencephalic junction dysplasia syndrome 1 (OMIM:251280)
- CERKL: retinitis pigmentosa 26 (OMIM:608380)
- LAMB2: Pierson syndrome (OMIM:609049); LAMB2-related infantile-onset nephrotic syndrome (OMIM:614199)
- ITPR3 (inositol 1,4,5-trisphosphate receptor type 3): immunodeficiency 133 (OMIM:621254)
- PTGER2: asthma, nasal polyps, and aspirin intolerance (OMIM:208550)
- SERPINA1: alpha 1-antitrypsin deficiency (OMIM:613490)
- MLPH: Griscelli syndrome type 3 (OMIM:609227)
- TENT5A: osteogenesis imperfecta, type 18 (OMIM:617952)
- GLIS3: neonatal diabetes mellitus with congenital hypothyroidism (OMIM:610199)
- HSD3B2: congenital adrenal hyperplasia due to 3-beta-hydroxysteroid dehydrogenase deficiency (OMIM:201810)
- DNAI2: primary ciliary dyskinesia 9 (OMIM:612444)
- ELAC2: combined oxidative phosphorylation defect type 17 (OMIM:615440)
- IL36RN: psoriasis 14, pustular (OMIM:614204)
- COX8A: mitochondrial complex IV deficiency, nuclear type 15 (OMIM:619059)
- DDC: aromatic L-amino acid decarboxylase deficiency (OMIM:608643)
- TRIM37: mulibrey nanism (OMIM:253250)
- TPP2: immunodeficiency 78 with autoimmunity and developmental delay (OMIM:619220)
- SLC13A5: developmental and epileptic encephalopathy, 25 (OMIM:615905)
- PLEC: epidermolysis bullosa simplex 5B, with muscular dystrophy (OMIM:226670); epidermolysis bullosa simplex 5C, with pyloric atresia (OMIM:612138); Epidermolysis Bullosa Simplex 5D with Nail Dystrophy (OMIM:616487); 2 more
- PCBD1: pterin-4 alpha-carbinolamine dehydratase 1 deficiency (OMIM:264070)
- CFB: complement factor b deficiency (OMIM:615561)
- MOGS: MOGS-congenital disorder of glycosylation (OMIM:606056)
- CLCC1: retinitis pigmentosa 32 (OMIM:609913)
- PSMC3IP: ovarian dysgenesis 3 (OMIM:614324)
- LGI4: arthrogryposis multiplex congenita 1, neurogenic, with myelin defect (OMIM:617468)
- CLXN: ciliary dyskinesia, primary, 53 (OMIM:620642)
- ALG6: ALG6-congenital disorder of glycosylation 1C (OMIM:603147)
- LHFPL5: autosomal recessive nonsyndromic hearing loss 67 (OMIM:610265)
- NHLRC1: Lafora disease 2 (OMIM:620681)
- DHFR: constitutional megaloblastic anemia with severe neurologic disease (OMIM:613839)
- TRIM32: Bardet-Biedl syndrome 11 (OMIM:615988); autosomal recessive limb-girdle muscular dystrophy type 2H (OMIM:254110)
- PYGL: glycogen storage disease VI (OMIM:232700)
- GAS2L2: ciliary dyskinesia, primary, 41 (OMIM:618449)
- NUP205: nephrotic syndrome, type 13 (OMIM:616893)
- PDHX: pyruvate dehydrogenase E3-binding protein deficiency (OMIM:245349)
- SLC10A1: hypercholanemia, familial, 2 (OMIM:619256)
- ZP1: female infertility due to zona pellucida defect (OMIM:615774)
- VPS51: pontocerebellar hypoplasia, type 13 (OMIM:618606)
- TFAM: mitochondrial DNA depletion syndrome 15 (hepatocerebral type) (OMIM:617156)
- INSR: Donohue syndrome (OMIM:246200); Rabson-Mendenhall syndrome (OMIM:262190)
- SLC26A5: autosomal recessive nonsyndromic hearing loss 61 (OMIM:613865)
- WDR73: Galloway-Mowat syndrome 1 (OMIM:251300)
- ZNF142: neurodevelopmental disorder with impaired speech and hyperkinetic movements (OMIM:618425)
- CLMP: congenital short bowel syndrome, autosomal recessive (OMIM:615237)
- PTPA (protein phosphatase 2 phosphatase activator): Parkinson's disease 25 (OMIM:620482)
- NRAP: dilated cardiomopathy 2N (OMIM:621595)
- CAPN3: autosomal recessive limb-girdle muscular dystrophy type 2A (OMIM:253600)
- FAH: tyrosinemia type I (OMIM:276700)
- SYNE1: autosomal recessive ataxia, Beauce type (OMIM:610743); arthrogryposis multiplex congenita 3, myogenic type (OMIM:618484)
- HOXB1: facial paresis, hereditary congenital, 3 (OMIM:614744)
- COQ7: autosomal recessive distal hereditary motor neuronopathy 9 (OMIM:620402); primary coenzyme Q10 deficiency 8 (OMIM:616733)
- CYP24A1: hypercalcemia, infantile, 1 (OMIM:143880)
- CPLANE1: Joubert syndrome 17 (OMIM:614615); orofaciodigital syndrome type 6 (OMIM:277170)
- TLCD3B: cone-rod dystrophy 22 (OMIM:619531)
- CTSC: periodontitis, aggressive 1 (OMIM:170650); Haim-Munk syndrome (OMIM:245010); Papillon-Lefevre disease (OMIM:245000)
- JAM2: basal ganglia calcification, idiopathic, 8, autosomal recessive (OMIM:618824)
- MMP9: metaphyseal anadysplasia 2 (OMIM:613073)
- IKBKB (inhibitor of nuclear factor kappa B kinase subunit beta): severe combined immunodeficiency due to IKK2 deficiency (OMIM:615592)
- NKX6-2: spastic ataxia 8, autosomal recessive, with hypomyelinating leukodystrophy (OMIM:617560)
- PHGDH: Neu-Laxova syndrome 1 (OMIM:256520); PHGDH deficiency (OMIM:601815)
- RECQL4 (RecQ like helicase 4): Rothmund-Thomson syndrome type 2 (OMIM:268400); Baller-Gerold syndrome (OMIM:218600); rapadilino syndrome (OMIM:266280)
- NOS3: Moyamoya Disease 8 (OMIM:621469)
- SNX10: autosomal recessive osteopetrosis 8 (OMIM:615085)
- MFSD2A: microcephaly 15, primary, autosomal recessive (OMIM:616486)
- STRADA: polyhydramnios, megalencephaly, and symptomatic epilepsy (OMIM:611087)
- PSMG2: proteasome-associated autoinflammatory syndrome 4 (OMIM:619183)
- PIGV: hyperphosphatasia with impaired intellectual development syndrome 1 (OMIM:239300)
- ITPA (inosine triphosphatase): inosine triphosphatase deficiency (OMIM:613850); developmental and epileptic encephalopathy, 35 (OMIM:616647)
- SLC46A1: hereditary folate malabsorption (OMIM:229050)
- ERI1: spondyloepimetaphyseal dysplasia, Guo-Campeau type (OMIM:620663); Hoxha-Aliu syndrome (OMIM:620662)
- NAE1: neurodevelopmental disorder with dysmorphic facies and ischiopubic hypoplasia (OMIM:620210)
- PYCR1 (pyrroline-5-carboxylate reductase 1): autosomal recessive cutis laxa type 2B (OMIM:612940); PYCR1-related de Barsy syndrome (OMIM:614438)
- WNT10A: Schopf-Schulz-Passarge syndrome (OMIM:224750); odonto-onycho-dermal dysplasia (OMIM:257980); tooth agenesis, selective, 4 (OMIM:150400)
- GEMIN5: neurodevelopmental disorder with cerebellar atrophy and motor dysfunction (OMIM:619333)
- CCR2: Cystic Disease of Lung (OMIM:219600)
- CACNA2D4: retinal cone dystrophy 4 (OMIM:610478)
- CASP14 (caspase 14): Autosomal Recessive Congenital Ichthyosis 12 (OMIM:617320)
- UROC1: urocanic aciduria (OMIM:276880)
- KANK2: nephrotic syndrome 16 (OMIM:617783); wooly hair-palmoplantar keratoderma syndrome (OMIM:616099)
- NLRP2: oocyte/zygote/embryo maturation arrest 18 (OMIM:620332)
- CEP78: cone-rod dystrophy and hearing loss 1 (OMIM:617236)
- ROGDI: amelocerebrohypohidrotic syndrome (OMIM:226750)
- SLC13A1 (solute carrier family 13 member 1): hyposulfatemia with skeletal dysplasia (OMIM:621654)
- TRAPPC4 (trafficking protein particle complex subunit 4): neurodevelopmental disorder with epilepsy, spasticity, and brain atrophy (OMIM:618741)
- LARS1: infantile liver failure syndrome 1 (OMIM:615438)
- CD40: hyper-IgM syndrome type 3 (OMIM:606843)
- CFAP44: spermatogenic failure 20 (OMIM:617593)
- SLC10A2 (solute carrier family 10 member 2): bile acid malabsorption, primary, 1 (OMIM:613291)
- TMEM216: Joubert syndrome 2 (OMIM:608091); Meckel syndrome 2 (OMIM:603194); retinitis pigmentosa 98 (OMIM:620996)
- DDR2: spondyloepimetaphyseal dysplasia-short limb-abnormal calcification syndrome (OMIM:271665)
- FKTN: dilated cardiomyopathy 1X (OMIM:611615); autosomal recessive limb-girdle muscular dystrophy type 2M (OMIM:611588); muscular dystrophy-dystroglycanopathy type B4 (OMIM:613152); 2 more
- COQ8B: nephrotic syndrome, type 9 (OMIM:615573)
- BBS2: retinitis pigmentosa 74 (OMIM:616562); Bardet-Biedl syndrome 2 (OMIM:615981)
- AP4M1: hereditary spastic paraplegia 50 (OMIM:612936)
- PPA2: sudden cardiac failure, alcohol-induced (OMIM:617223); sudden cardiac failure, infantile (OMIM:617222)
- CWC27: metaphyseal chondrodysplasia-retinitis pigmentosa syndrome (OMIM:250410)
- AHR: retinitis pigmentosa 85 (OMIM:618345); foveal hypoplasia 3 (OMIM:620958)
- ESRRB: autosomal recessive nonsyndromic hearing loss 35 (OMIM:608565)
- IMPG2: retinitis pigmentosa 56 (OMIM:613581)
- ABHD16A: spastic paraplegia 86, autosomal recessive (OMIM:619735)
- KRT25: wooly hair, autosomal recessive 3 (OMIM:616760)
- NPHS2: nephrotic syndrome, type 2 (OMIM:600995)
- COLQ: congenital myasthenic syndrome 5 (OMIM:603034)
- C7: complement component 7 deficiency (OMIM:610102)
- RAB33B: Smith-McCort dysplasia 2 (OMIM:615222)
- CYP4F22: autosomal recessive congenital ichthyosis 5 (OMIM:604777)
- CLN3: retinitis pigmentosa 101 (OMIM:621548); neuronal ceroid lipofuscinosis 3 (OMIM:204200)
- PRLR: familial hyperprolactinemia (OMIM:615555)
- B3GAT3: Larsen-like syndrome, B3GAT3 type (OMIM:245600)
- SYT14: autosomal recessive spinocerebellar ataxia 11 (OMIM:614229)
- ASCC1: spinal muscular atrophy with congenital bone fractures 2 (OMIM:616867)
- WDR83OS: neurodevelopmental disorder with variable familial hypercholanemia (OMIM:621016)
- C4A: complement component 4a deficiency (OMIM:614380)
- NLRP1: recurrent respiratory papillomatosis (OMIM:618803); autoinflammation with arthritis and dyskeratosis (OMIM:617388)
- KIF7: acrocallosal syndrome (OMIM:200990); Macrocephaly with Multiple Epiphyseal Dysplasia and Distinctive Facies (OMIM:607131); hydrolethalus syndrome 2 (OMIM:614120)
- CEP135: microcephaly 8, primary, autosomal recessive (OMIM:614673)
- ESCO2: Roberts-SC phocomelia syndrome (OMIM:268300); Juberg-Hayward Syndrome (OMIM:216100)
- GTPBP1: neurodevelopmental disorder with characteristic facial and ectodermal features and tetraparesis 1 (OMIM:620888)
- SLC28A1 (solute carrier family 28 member 1): Uridine-Cytidineuria (OMIM:618477)
- CAPNS1: primary pulmonary hypertension 6 (OMIM:620777)
- AP3B2: developmental and epileptic encephalopathy, 48 (OMIM:617276)
- ACSF3: combined malonic and methylmalonic acidemia (OMIM:614265)
- C18orf32: glycosylphosphatidylinositol biosynthesis defect 25 (OMIM:619985)
- MED16 (mediator complex subunit 16): Guillouet-Gordon syndrome (OMIM:621220)
- NPHP3: Meckel syndrome 7 (OMIM:267010); nephronophthisis 3 (OMIM:604387); Renal-Hepatic-Pancreatic Dysplasia 1 (OMIM:208540)
- ARSK: mucopolysaccharidosis, type 10 (OMIM:619698)
- SLC45A1: intellectual developmental disorder with neuropsychiatric features (OMIM:617532)
- RNF170 (ring finger protein 170): spastic paraplegia 85, autosomal recessive (OMIM:619686)
- OPA3: 3-methylglutaconic aciduria type 3 (OMIM:258501)
- RGS9BP: prolonged electroretinal response suppression 2 (OMIM:620344)
- GPR88: chorea, childhood-onset, with psychomotor retardation (OMIM:616939)
- MAB21L2: colobomatous microphthalmia-rhizomelic dysplasia syndrome (OMIM:615877)
- STK33 (serine/threonine kinase 33): spermatogenic failure 93 (OMIM:620849)
- MAPKBP1: nephronophthisis 20 (OMIM:617271)
- MYH7: myopathy, myosin storage, autosomal recessive (OMIM:255160)
- TRIP11: Odontochondrodysplasia 1 (OMIM:184260); achondrogenesis type IA (OMIM:200600)
- DBT (dihydrolipoamide branched chain transacylase E2): maple syrup urine disease type 2 (OMIM:620699)
- TSFM: fatal mitochondrial disease due to combined oxidative phosphorylation defect type 3 (OMIM:610505)
- GRAP: hearing loss, autosomal recessive 114 (OMIM:618456)
- SLC1A1: dicarboxylic aminoaciduria (OMIM:222730)
- LMNB2: progressive myoclonic epilepsy type 9 (OMIM:616540)
- MARS2: combined oxidative phosphorylation defect type 25 (OMIM:616430); spastic ataxia 3 (OMIM:611390)
- FREM1: BNAR syndrome (OMIM:608980); oculotrichoanal syndrome (OMIM:248450)
- COG6: COG6-congenital disorder of glycosylation (OMIM:614576); Shaheen Syndrome (OMIM:615328)
- SLC25A46: neuropathy, hereditary motor and sensory, type 6B (OMIM:616505); pontocerebellar hypoplasia, type 1E (OMIM:619303)
- MFF: encephalopathy due to defective mitochondrial and peroxisomal fission 2 (OMIM:617086)
- NEU1: sialidosis type 2 (OMIM:256550)
- MYH2: myopathy, proximal, and ophthalmoplegia (OMIM:605637)
- ABCG8: sitosterolemia 1 (OMIM:210250)
- LCT: congenital lactase deficiency (OMIM:223000)
- TMEM126A: autosomal recessive optic atrophy, OPA7 type (OMIM:612989)
- BIN1: myopathy, centronuclear, 2 (OMIM:255200)
- ALOXE3: autosomal recessive congenital ichthyosis 2 (OMIM:242100); autosomal recessive congenital ichthyosis 3 (OMIM:606545)
- PCLO: pontocerebellar hypoplasia type 3 (OMIM:608027)
- TYROBP: polycystic lipomembranous osteodysplasia with sclerosing leukoencephalopathy 1 (OMIM:221770)
- HOGA1: primary hyperoxaluria type 3 (OMIM:613616)
- TMEM147: neurodevelopmental disorder with facial dysmorphism, absent language, and pseudo-pelger-huet anomaly (OMIM:620075)
- PNP: purine nucleoside phosphorylase deficiency (OMIM:613179)
- LHX3: non-acquired combined pituitary hormone deficiency with spine abnormalities (OMIM:221750)
- CIT (citron rho-interacting serine/threonine kinase): microcephaly 17, primary, autosomal recessive (OMIM:617090)
- MRPS2: combined oxidative phosphorylation deficiency 36 (OMIM:617950)
- B4GALNT1: hereditary spastic paraplegia 26 (OMIM:609195)
- CASR: neonatal severe primary hyperparathyroidism (OMIM:239200)
- CLP1: pontocerebellar hypoplasia type 10 (OMIM:615803)
- POR: Antley-Bixler syndrome with genital anomalies and disordered steroidogenesis (OMIM:201750); congenital adrenal hyperplasia due to cytochrome P450 oxidoreductase deficiency (OMIM:613571)
- SASH1: pigmentation defects-palmoplantar keratoderma-skin carcinoma syndrome (OMIM:618373)
- TOGARAM1: Joubert syndrome 37 (OMIM:619185)
- TPR (translocated promoter region, nuclear basket protein): intellectual developmental disorder, autosomal recessive 79 (OMIM:620393)
- ALX1: frontonasal dysplasia - severe microphthalmia - severe facial clefting syndrome (OMIM:613456)
- TMEM67: COACH syndrome 1 (OMIM:216360); Bardet-Biedl syndrome 14 (OMIM:615991); Meckel syndrome, type 3 (OMIM:607361); 3 more
- RARB: microphthalmia, syndromic 12 (OMIM:615524)
- ANK3: intellectual developmental disorder, autosomal recessive 37 (OMIM:615493)
- TSGA10: spermatogenic failure 26 (OMIM:617961)
- PRUNE1: neurodevelopmental disorder with microcephaly, hypotonia, and variable brain anomalies (OMIM:617481)
- PAX4: diabetic ketoacidosis (OMIM:612227)
- CFAP20: retinitis pigmentosa 107 (OMIM:621587)
- KLK4: amelogenesis imperfecta type 2A1 (OMIM:204700)
- PRDM13: pontocerebellar hypoplasia, IIA 17 (OMIM:619909); cerebellar dysfunction, impaired intellectual development, and hypogonadotropic hypogonadism (OMIM:619761)
- VMA22: CCDC115-CDG (OMIM:616828)
- SH3TC2: Charcot-Marie-Tooth disease type 4C (OMIM:601596)
- NDUFAF8: mitochondrial complex I deficiency, nuclear type 34 (OMIM:618776)
- ZC3H14: intellectual developmental disorder, autosomal recessive 56 (OMIM:617125)
- TIA1: distal myopathy, Welander type (OMIM:604454)
- LETM1: neurodegeneration, childhood-onset, with multisystem involvement due to mitochondrial dysfunction (OMIM:620089)
- BET1: muscular dystrophy, congenital, with rapid progression (OMIM:254100)
- SPRY4: hypogonadotropic hypogonadism 7 with or without anosmia (OMIM:146110)
- KLHL41: nemaline myopathy 9 (OMIM:615731)
- SLCO2A1: hypertrophic osteoarthropathy, primary, autosomal recessive, 2 (OMIM:614441)
- CTNNA2: cortical dysplasia, complex, with other brain malformations 9 (OMIM:618174)
- PSMC3: deafness, cataract, impaired intellectual development, and polyneuropathy (OMIM:619354)
- SLC39A7: agammaglobulinemia 9, autosomal recessive (OMIM:619693)
- LRRC32: cleft palate, proliferative retinopathy, and developmental delay (OMIM:619074)
- CEP120 (centrosomal protein 120): Joubert syndrome 31 (OMIM:617761); short-rib thoracic dysplasia 13 with or without polydactyly (OMIM:616300)
- SLC24A5: oculocutaneous albinism type 6 (OMIM:113750)
- NUBPL: mitochondrial complex I deficiency, nuclear type 21 (OMIM:618242)
- DCLRE1B: dyskeratosis congenita, autosomal recessive 8 (OMIM:620133)
- ABCA12: autosomal recessive congenital ichthyosis 4A (OMIM:601277); autosomal recessive congenital ichthyosis 4B (OMIM:242500)
- LMX1B: Salcedo Syndrome (OMIM:256020)
- DSG1: severe dermatitis-multiple allergies-metabolic wasting syndrome (OMIM:615508)
- MRPS34: combined oxidative phosphorylation deficiency 32 (OMIM:617664)
- ETHE1: ethylmalonic encephalopathy (OMIM:602473)
- PSPH: PSPH deficiency (OMIM:614023)
- RRM2B: Rod-Cone Dystrophy, Sensorineural Deafness, and Fanconi-Type Renal Dysfunction (OMIM:268315); mitochondrial DNA depletion syndrome 8a (OMIM:612075)
- TBX21: immunodeficiency 88 (OMIM:619630); asthma, nasal polyps, and aspirin intolerance (OMIM:208550)
- PEX19: peroxisome biogenesis disorder 12A (Zellweger) (OMIM:614886)
- ACOX1: peroxisomal acyl-CoA oxidase deficiency (OMIM:264470)
- ATP9A (ATPase phospholipid transporting 9A): neurodevelopmental disorder with poor growth and behavioral abnormalities (OMIM:620242)
- STAT1: immunodeficiency 31B (OMIM:613796)
- FKRP: muscular dystrophy-dystroglycanopathy (congenital with brain and eye anomalies), type A5 (OMIM:613153); muscular dystrophy-dystroglycanopathy type B5 (OMIM:606612); autosomal recessive limb-girdle muscular dystrophy type 2I (OMIM:607155); 1 more
- SKIC3: trichohepatoenteric syndrome 1 (OMIM:222470)
- KCNE1: Jervell and Lange-Nielsen syndrome 2 (OMIM:612347)
- CBLIF (cobalamin binding intrinsic factor): hereditary intrinsic factor deficiency (OMIM:261000)
- SLC39A14: hypermanganesemia with dystonia 2 (OMIM:617013)
- C6: complement component 6 deficiency (OMIM:612446)
- PIGY: hyperphosphatasia with impaired intellectual development syndrome 6 (OMIM:616809)
- MMP21: heterotaxy, visceral, 7, autosomal (OMIM:616749)
- HEPHL1: pili torti-developmental delay-neurological abnormalities syndrome (OMIM:261990)
- AASS: hyperlysinemia (OMIM:238700)
- SUCLA2: mitochondrial DNA depletion syndrome, encephalomyopathic form with methylmalonic aciduria (OMIM:612073)
- ARMC12 (armadillo repeat containing 12): spermatogenic failure 90 (OMIM:620744)
- LSM11: Aicardi-Goutieres syndrome 8 (OMIM:619486)
- CORIN: atrial hypertrophic cardiomyopathy 30 (OMIM:620734)
- AP3B1: Hermansky-Pudlak syndrome 2 (OMIM:608233)
- EMC1: cerebellar atrophy, visual impairment, and psychomotor retardation; (OMIM:616875)
- ACD: dyskeratosis congenita, autosomal dominant 6 (OMIM:616553)
- ALDH18A1: autosomal recessive complex spastic paraplegia type 9B (OMIM:616586); ALDH18A1-related de Barsy syndrome (OMIM:219150)
- RAB5IF: craniofacial dysmorphism, skeletal anomalies, and impaired intellectual development syndrome 2 (OMIM:616994)
- CLCN2: leukoencephalopathy with mild cerebellar ataxia and white matter edema (OMIM:615651)
- SIPA1L3: cataract 45 (OMIM:616851)
- GSTZ1: Maleylacetoacetate Isomerase Deficiency (OMIM:617596)
- MUSK: congenital myasthenic syndrome 4C (OMIM:608931); congenital myasthenic syndrome 9 (OMIM:616325); fetal akinesia deformation sequence 1 (OMIM:208150)
- TTC12: ciliary dyskinesia, primary, 45 (OMIM:618801)
- MOCS2: sulfite oxidase deficiency due to molybdenum cofactor deficiency type B1 (OMIM:252160)
- TMEM63C: spastic paraplegia 87, autosomal recessive (OMIM:619966)
- AMH (anti-Mullerian hormone): persistent Mullerian duct syndrome (OMIM:261550)
- C1QB: C1q Deficiency 2 (OMIM:620321)
- PNPO: pyridoxal phosphate-responsive seizures (OMIM:610090)
- SLC9A1: Lichtenstein-Knorr syndrome (OMIM:616291)
- EPHX2: hypercholesterolemia, familial, 1 (OMIM:143890)
- KITLG: Waardenburg syndrome 2F (OMIM:619947)
- SLC39A4: acrodermatitis enteropathica (OMIM:201100)
- IGF1R: growth delay due to insulin-like growth factor I resistance (OMIM:270450)
- CFAP52: visceral heterotaxy 10 (OMIM:619607)
- IL12RB1: Mendelian susceptibility to mycobacterial diseases due to complete IL12RB1 deficiency (OMIM:614891)
- ALDH1A2: diaphragmatic hernia 4, with cardiovascular defects (OMIM:620025)
- B4GALT7: Ehlers-Danlos syndrome, spondylodysplastic type, 1 (OMIM:130070)
- MRPL44: infantile hypertrophic cardiomyopathy due to MRPL44 deficiency (OMIM:615395)
- SFTPB: surfactant metabolism dysfunction, pulmonary, 1 (OMIM:265120)
- CDH3: EEM syndrome (OMIM:225280); congenital hypotrichosis with juvenile macular dystrophy (OMIM:601553, 20/20)
- PTPRC: immunodeficiency 105 (OMIM:619924)
- CD320: methylmalonic acidemia due to transcobalamin receptor defect (OMIM:613646)
- KL: tumoral calcinosis, hyperphosphatemic, familial, 3 (OMIM:617994)
- CLPB: 3-methylglutaconic aciduria, type VIIB (OMIM:616271)
- TRHR: hypothyroidism, congenital, nongoitrous, 7 (OMIM:618573)
- ERGIC1: arthrogryposis multiplex congenita 2, neurogenic type (OMIM:208100)
- PMM2: PMM2-congenital disorder of glycosylation (OMIM:212065)
- KNG1: congenital high-molecular-weight kininogen deficiency (OMIM:228960)
- APOA2: hypercholesterolemia, familial, 1 (OMIM:143890); (OMIM:621417)
- GATA5: congenital heart defects, multiple types, 5 (OMIM:617912)
- GAD1: developmental and epileptic encephalopathy 89 (OMIM:619124)
- TAF8 (TATA-box binding protein associated factor 8): neurodevelopmental disorder with severe motor impairment, absent language, cerebral hypomyelination, and brain atrophy (OMIM:619972)
- POLR1D: Treacher Collins syndrome 2 (OMIM:613717)
- CHRNE: congenital myasthenic syndrome 4C (OMIM:608931); congenital myasthenic syndrome 4A (OMIM:605809); congenital myasthenic syndrome 4B (OMIM:616324)
- TPRKB: Galloway-Mowat syndrome 5 (OMIM:617731)
- SLC7A14: retinitis pigmentosa 68 (OMIM:615725)
- TDRD9: spermatogenic failure 30 (OMIM:618110)
- MARS1: trichothiodystrophy 9, nonphotosensitive (OMIM:619692); spastic paraplegia 70, autosomal recessive (OMIM:620323); severe early-onset pulmonary alveolar proteinosis due to MARS deficiency (OMIM:615486)
- TPRN: autosomal recessive nonsyndromic hearing loss 79 (OMIM:613307)
- MAN2C1: congenital disorder of deglycosylation 2 (OMIM:619775)
- BRF1: cerebellar-facial-dental syndrome (OMIM:616202)
- DNAH17 (dynein axonemal heavy chain 17): spermatogenic failure 39 (OMIM:618643)
- RP1: retinitis pigmentosa 1 (OMIM:180100)
- CYP2R1: vitamin D hydroxylation-deficient rickets, type 1B (OMIM:600081)
- SPATA22: Primary Ovarian Insufficiency 25 (OMIM:621002); spermatogenic failure 96 (OMIM:621001)
- SOHLH1: ovarian dysgenesis 5 (OMIM:617690)
- IL1RN: sterile multifocal osteomyelitis with periostitis and pustulosis (OMIM:612852)
- PEPD: prolidase deficiency (OMIM:170100)
- NSMF: hypogonadotropic hypogonadism 7 with or without anosmia (OMIM:146110)
- DCDC2: autosomal recessive nonsyndromic hearing loss 66 (OMIM:610212); nephronophthisis 19 (OMIM:616217); isolated neonatal sclerosing cholangitis (OMIM:617394)
- CALCRL: lymphatic malformation 8 (OMIM:618773)
- NR0B2: inherited obesity (OMIM:601665)
- LPAR6: hypotrichosis 8 (OMIM:278150)
- NECAP1: developmental and epileptic encephalopathy, 21 (OMIM:615833)
- RAG2: severe combined immunodeficiency, autosomal recessive, T cell-negative, B cell-negative, NK cell-positive (OMIM:601457); combined cellular and humoral immune defects with granulomas (OMIM:233650); Omenn syndrome (OMIM:603554)
- NDUFS8: mitochondrial complex I deficiency, nuclear type 2 (OMIM:618222)
- BRCA1: Fanconi anemia, complementation group S (OMIM:617883)
- IHH: acrocapitofemoral dysplasia (OMIM:607778)
- SEPSECS: pontocerebellar hypoplasia type 2D (OMIM:613811)
- DRC1: primary ciliary dyskinesia 21 (OMIM:615294); spermatogenic failure 80 (OMIM:620222)
- NAT2: acetylation, slow (OMIM:243400)
- PSMB8: proteasome-associated autoinflammatory syndrome 1 (OMIM:256040)
- IFT172: retinitis pigmentosa 71 (OMIM:616394); Bardet-Biedl syndrome 20 (OMIM:619471); short-rib thoracic dysplasia 10 with or without polydactyly (OMIM:615630)
- FGF4: Short-Rib Thoracic Dysplasia 22 without Polydactyly (OMIM:621260)
- TMPRSS3: autosomal recessive nonsyndromic hearing loss 8 (OMIM:601072)
- IL17RD: hypogonadotropic hypogonadism 18 with or without anosmia (OMIM:615267)
- TANGO2: recurrent metabolic encephalomyopathic crises-rhabdomyolysis-cardiac arrhythmia-intellectual disability syndrome (OMIM:616878)
- SCAPER: intellectual developmental disorder and retinitis pigmentosa; IDDRP (OMIM:618195)
- RCBTB1: RCBTB1-related retinopathy (OMIM:617175)
- HJV: hemochromatosis type 2A (OMIM:602390)
- HSD17B4: d-bifunctional protein deficiency (OMIM:261515); Perrault syndrome 1 (OMIM:233400)
- SCN1B: developmental and epileptic encephalopathy, 52 (OMIM:617350)
- CATSPER2: spermatogenic failure 7 (OMIM:612997); Deafness-Infertility Syndrome (OMIM:611102)
- EPM2A: myoclonic epilepsy of Lafora 1 (OMIM:254780)
- LRRC23: spermatogenic failure 92 (OMIM:620848)
- PIGQ: developmental and epileptic encephalopathy, 77 (OMIM:618548)
- PROS1: thrombophilia due to protein S deficiency, autosomal recessive (OMIM:614514)
- WNT7A: phocomelia, Schinzel type (OMIM:276820); Fuhrmann syndrome (OMIM:228930)
